zo1
Homo sapiens, Harmonizome dataset GeneRIF Biological Term Annotations

Set type: biological term
Association: gene-biological term associations from literature-supported statements describing functions of genes
Measurement: association by literature curation

Genes (55):
MMP14, PPP1CA, MMP2, CLDN1, TJP2, OCLN, IFNG, FYN, JUND, ITGA5, TNF, VASP, MAZ, CREB1, MAGI3, MIR34C, ROBO4, CLDN16, RIMS2, CGN, ID4, JAM3, SH3GL2, WWTR1, ANGPT1,
ERBB2, TUBB2A, CGNL1, CTTN, TJP1, MIR212, UBN1, PLEKHA7, PIK3CG, CXCL8, RAB13, MMP9, MYOF, GJA8, DDN, ERBIN, HGF, PARD3, CLDN5, FGF2, CTNNA1, CDH1, TRPM2, CLDN4, GJA1,
GJC1, PRKCE, EGFR, KIRREL1, CDH2
